Organism: Homo sapiens
Source: Gene Ontology annotations
Aspect: biological process
Evidence codes: IDA direct assay; IEA electronic annotation; TAS traceable author statement

Genes annotated directly (5):
- OAZ1 (ornithine decarboxylase antizyme 1): involved in, TAS PMID:7813017; TAS
- OAZ2 (ornithine decarboxylase antizyme 2): involved in, TAS
- OAZ3 (ornithine decarboxylase antizyme 3): involved in, TAS
- SAT1 (spermidine/spermine N1-acetyltransferase 1): involved in, IDA PMID:15283699; TAS
- SMOX (spermine oxidase): involved in, TAS

Genes annotated directly: involved in, IEA (4):
- AZIN1 (antizyme inhibitor 1)
- AZIN2 (antizyme inhibitor 2)
- ODC1 (ornithine decarboxylase 1)
- SRM (spermidine synthase)

Shown not to apply (1):
- SAT2 (spermidine/spermine N1-acetyltransferase family member 2): involved in, IDA PMID:15283699

Further genes annotated to more specific terms (3):
- AMD1 (adenosylmethionine decarboxylase 1)
- PAOX
- SMS (spermine synthase)

GO term: polyamine biosynthetic process
The chemical reactions and pathways resulting in the formation of polyamines, any organic compound containing two or more amino groups.
Identifier: GO:0006596
Synonyms: polyamine anabolism; polyamine biosynthesis; polyamine formation; polyamine synthesis
Parent terms: is a polyamine metabolic process; is a biogenic amine biosynthetic process
Child terms with annotated genes: spermine biosynthetic process (4); spermidine biosynthetic process (3); putrescine biosynthetic process (4)
